DisGeNET
Organism: Homo sapiens
Source: Enrichr
Each entry lists genes associated with a disease.

Autosomal Recessive Familial Dystonia: ALDH5A1, GLRA1, GNAL, TOR1A, KMT2B, PRKRA, THAP1
Autosomal dominant macrothrombocytopenia: TPM4, ITGA2B, ACTN1, ITGB3, TUBB1, GP1BB
Avascular Necrosis of Femur Head: COL2A1, POMC, PON1, STAT1, MIR320A, CASP3, TRPV4, HIF1A
Avascular retina: NRP1, MMP12, NRP2, KDR, SERPINF1, PNPLA2, VEGFA
Avitaminosis: PTPA, MTRR, MTHFR, PRL, PSEN1, F2, APOB
Axenfeld anomaly (disorder): COL4A1, FOXC2, JAG1, FOXC1, PITX2
Axial muscle weakness: LMNA, ACTA1, SELENON, RYR1, BIN1, SPEG, BICD2
Axillary freckling: MLH1, SPRED1, MSH6, NF1, MSH2, PMS2
Axillary pterygia: EFNB1, ITGB4, CHRNG, GPC6, ITGA6, PLEC
Axonal degeneration: GJB1, TXN2, SEPTIN9, SETX, NAGA, IGHMBP2, TTC19, DNM2
Axonal degeneration/regeneration: LMNA, SLC12A6, MPZ, MFN2, KIF1B, GDAP1, RAB7A
Axonal regeneration: YARS1, GNB4, GDAP1, HK1, JPH1
Azotemia: COL4A3, AVPR2, LCN2, REN, GH1
BARDET-BIEDL SYNDROME 11: PRKN, MUL1, TRIM32, CBLL2, ASTN2
BASAL CELL CARCINOMA, SOMATIC: RASA1, SMO, CCNH, PTCH2, PTCH1
BIETTI CRYSTALLINE CORNEORETINAL DYSTROPHY: FADS3, SCD, CYP2B6, GOT2, CYP4V2, TIMP3, GCG, EYS
BRACHYDACTYLY, TYPE A1 (disorder): HIP1, SHH, IHH, PTCH1, GDF5, BMPR1A, BMPR1B
BREAST CANCER, SUSCEPTIBILITY TO: CYP17A1, C11orf65, CHEK2, ATM, BRCA2, PALB2, BARD1
Baby eczema: NEK9, HSPA9, IFIH1, KCNJ11, DOCK8, BRAF
Bacteremia due to Staphylococcus aureus: CRP, IL1B, CD74, DFFA, IL10, HLA-DRA, MBL2
Bacterial keratitis: CXCL8, IL1B, IL6, ABCC8, ABCC11, S100A8
Bacterial sepsis of newborn: IL6, PRSS1, ST14, MBL2, MBL3P
Bacteriuria: CXCL8, ATG16L1, EMP1, LCN2, TLR4
Ballismus: PPP1R1B, HTR2A, OPRM1, DRD2, CP, PDYN
Bamforth syndrome: BCHE, TG, TGFB3, TPO, FOXE1, MSX1
Bare Lymphocyte Syndrome, Type I: NXF1, SEC14L2, USO1, FLNB, TAP2, TAP1, B2M, TAPBP
Barretts esophagus with high grade dysplasia: PSMD9, DCTN6, TMED7-TICAM2, IFI27, ZNRD2, TICAM2, TMED7
Bartter syndrome, type 3: SLC12A3, HPS1, SLC12A2, CLCNKB, AP3B1, KCNJ1
Basal Cell Cancer: VDR, CDKN2A, SMO, PTCH1, MIR200C, TP53
Bat ear: C12orf57, COL1A1, COL5A2, COL5A1, CCNQ
Beading of ribs: COL1A2, COL1A1, TAPT1, ALPL, TRIP11, CTNS, PHEX
Benign Familial Convulsion: CHRNA4, GJB3, KCNQ2, KCNA3, KCNQ3, KCNQ4
Benign Hereditary Chorea: TBP, XK, SGCE, PAX9, GCH1, CACNA2D2, ADCY5, NKX2-1
Benign Infantile Myoclonic Epilepsy: POMC, STXBP1, SCN9A, RAPGEF2, PMP22, SCN1A, TNRC6A, SAMD12
Benign Struma Ovarii: NRAS, PCM1, BRAF, ZHX2, RAF1
Benign congenital hypotonia: RYR1, SLC16A2, PURA, HSD17B4, TMEM70, MTM1
Benign neonatal epilepsy: PRRT2, KCNA1, KCNQ2, KCNA3, KCNQ3
Benign neoplasm of esophagus: WWOX, DCC, LZTS1, EGFR, RNF6, TGFBR2
Benign neoplasm of prostate: CKS1BP7, CKS1B, CKS2, FKBP5, FKBP4
Benign neoplasm of thyroid gland: APP, MIR449B, MIR608, IQGAP1, MIR933, ALK
